Organism: Homo sapiens
Source: Harmonizome dataset Reactome Pathways 2024
Set type: pathway
Association: protein-pathway associations from curated pathways
Measurement: association by literature curation

Genes (21):
- RNF103 (ring finger protein 103)
- RNF5 (ring finger protein 5)
- UBC (ubiquitin C)
- EDEM3 (ER degradation enhancing alpha-mannosidase like protein 3)
- SEL1L (SEL1L adaptor subunit of SYVN1 ubiquitin ligase)
- DERL2 (derlin 2)
- OS9 (OS9 endoplasmic reticulum lectin)
- UGGT1 (UDP-glucose glycoprotein glucosyltransferase 1)
- UGGT2 (UDP-glucose glycoprotein glucosyltransferase 2)
- SYVN1 (synoviolin 1)
- MAN1B1 (mannosidase alpha class 1B member 1)
- RPS27A (ribosomal protein S27a)
- AMFR (autocrine motility factor receptor)
- UBB (ubiquitin B)
- EDEM1 (ER degradation enhancing alpha-mannosidase like protein 1)
- MARCHF6 (membrane associated ring-CH-type finger 6)
- RNF185 (ring finger protein 185)
- TRIM13 (tripartite motif containing 13)
- RNF139 (ring finger protein 139)
- EDEM2 (ER degradation enhancing alpha-mannosidase like protein 2)
- UBA52 (ubiquitin A-52 residue ribosomal protein fusion product 1)

Gene list: ER Quality Control Compartment (ERQC)
Link: https://reactome.org/PathwayBrowser/#/R-HSA-901032
